LPO (Homo sapiens): relations recorded in curated interaction databases

LPO interacts with DDX31 (IntAct/BioGRID) [PMID 28514442, 33961781]; HTN3 (BioGRID) [PMID 26544073]; NR3C1 (BioGRID) [PMID 31182584]; TIMM10 (BioGRID) [PMID 33961781]; YTHDC1 (BioGRID) [PMID 34048709].